Transcription factor: SMAD1 (SMAD family member 1)
Species: Homo sapiens
Database: ChEA3, GTEx co-expression library
Content: the 300 genes whose expression follows the factor's most closely across GTEx samples

Co-expressed genes (300):
KRR1, MID2, PUM1, AP4E1, ZXDA, RAD23B, FBXO28, FOXJ3, SEC24B, PUS7, ABRAXAS2, UTP15, SERBP1, ZW10, STAG1, NFX1, RFX7, EEA1, CDYL, INO80, NCK1, CEP68, SRFBP1, ZNF770, ARID1B,
STX17, EIF3A, CDKAL1, ZNF16, NAA50, RIF1, DDX46, CCDC159, HOXC9, WDR70, HOXC-AS1, HOXA7, WDR43, CLIP1, ZNF543, SHPRH, ALKBH8, HECTD1, SMG1, UBE3C, CAPN10, KTN1-AS1, NOP14, FHIP1A, DHX29,
RRP15, RAB4B, TSR1, NUFIP1, SCAF8, CHD9, UEVLD, NAA25, PTPN14, RPA1, ZCCHC4, RRN3, AIRIM, PALB2, UBE3A, CUL4A, SRP68, NOL11, NUP153, NOM1, L2HGDH, NRIP1, PROKR1, DDX19A, FYTTD1,
MED13, MCPH1, PSMD11, BMS1, MED14, GTF3C3, HOXC10, FASTKD2, EEF2K, MAPKAPK5, CUL5, DDI2, CEBPZ, TGS1, ZNF383, TBX15, WWP1, CLPX, PPP2R5E, G3BP1, GEMIN5, TNKS2, EIF4H, WAPL, EN1,
LINC02541, NGDN, ZNF416, GTF3C4, ABCF1, SMAD5, CEBPG, NAF1, ANKRD17, LTV1, ACVR2A, PAXX, CRYBG3, CNBP, PSMD3, ALKBH3, ZNF805, RBM27, RIC1, MMAA, FOXN3, YTHDF2, PREP, IARS2, UBQLN1,
AFG2B, IDE, CSNK2A1, BRF2, KLF10, DPP7, PITPNM1, EXOC4, TTC27, RSL1D1, ATF1, PCGF6, APPL1, TAF1, WHAMM, KICS2, MED13L, NR3C1, MPHOSPH10, CTCF, ZNF778, ZNF134, MTREX, CSNK1A1, SNW1,
TGFBRAP1, NAA15, PYROXD1, ACBD3, CENPP, ZNF343, EIF2S1, ZNF703, CNOT12, PRPF18, HAT1, NAA30, PBRM1, VPS9D1, PSMC2, EGFR, APOOL, DPH6, AKAP8, QSER1, EIF4B, PAX3, SETD7, RPS6KB1, PPP6C,
BARD1, NUP54, ZNF324B, KANSL2, YME1L1, STIM1, POLR1F, SCN4A, ZNF17, LRIG3, AIMP2, MED1, MTX3, OGFOD1, PALMD, WDR3, ZXDB, PLAA, DENND4C, RASSF9, RTCB, LSG1, TATDN1, TRAF3IP2, SDE2,
RINT1, USF3, SDAD1, KDM7A, RPUSD4, DNMBP, CAPN7, TSNAX, HIVEP1, RASA4, TRIM32, THRAP3, DDX54, HMGXB4, UBE2G1, PEX13, MRPL9, DNAJC24, PARD3, HOXA9, GSC, NARS2, TADA3, TBX1, KPNA6,
AIMP1, CDC23, POLE3, GCFC2, WDR36, SP3, EIF4G1, CTDSPL2, UTP11, MRTFB, ZSCAN21, C19orf25, STRADA, USO1, MYO18A, TIMM23B, USP24, SLAIN2, LSM14A, UTP20, TYW1, XRN1, TRMT61B, DCAF4, COPS2,
DDX59, WRN, COA7, ARID5B, SPACA6, ZNF649, KLHL27, UPF2, ASH1L, EGLN1, ZZZ3, ZFYVE27, OTUD4, FAM133B, KPNA3, MFAP3, ANAPC1, HOXC-AS2, DNAAF5, EIF3C, TTC33, TRAP1, BTF3, LRRC47, RBFA,
UBXN2A, ABRAXAS1, PRAF2, ALKBH2, RASA4B, ECPAS, ZNF507, NUDT19, GEMIN2, MCRIP1, DYRK1A, UBE4A, CFAP410, NUP133, NTNG2, ANAPC10, SLC25A46, ZNF197, VTA1, DNTTIP2, LNPEP, POLR2B, ABCB7, EIF2A, GRWD1
